# VRK1 (VRK serine/threonine kinase 1)

Organism: Homo sapiens
Source: KEA3, GTEx.coexp library
Content: genes co-expressed with the kinase across GTEx samples

Co-expressed genes (300):
ALYREF, APOBEC3C, APOBEC3G, ARHGAP11A, ASF1B, ASPM, ATAD2, ATAD5, AUNIP, AURKA, AURKB, BEND4, BFSP2, BIRC5, BORA, BRCA1, BRCA2, BRIP1, BTLA, BUB1, BUB1B, C3orf38, C4orf46, C5orf34, C9orf40,
CAPRIN1, CBX3, CCDC138, CCDC18, CCDC77, CCNA2, CCNB1, CCNB2, CCNE1, CCNF, CD48, CD70, CDC20, CDC25A, CDC25C, CDC45, CDC6, CDCA2, CDCA3, CDCA5, CDCA8, CDK1, CDT1, CENPA, CENPE,
CENPF, CENPH, CENPI, CENPK, CENPL, CENPM, CENPU, CENPW, CEP152, CEP55, CEP72, CHAF1A, CHEK1, CIP2A, CKAP2, CKAP2L, CKS2, CLECL1, CLSPN, CNOT10, CNTRL, CPSF3, CSE1L, CSTF3-DT, DBF4,
DDIAS, DEPDC1, DEPDC1B, DIAPH3, DLGAP4-AS1, DLGAP5, DMC1, DNMT1, DSN1, DTL, DUS2, E2F1, E2F7, EME1, EML2-AS1, ERCC6L, ESCO2, EXO1, EXOSC3, EXOSC9, EZH2, FAAP24, FAM111B, FANCA, FANCB,
FANCD2, FANCI, FANCM, FBXO43, FBXO5, FDXACB1, FEN1, FIP1L1, FIRRM, FOXM1, G2E3, GEN1, GINS1, GINS2, GINS4, GLE1, GPR55, GSTCD, GTSE1, H2AZ1, HASPIN, HAUS6, HAUS8, HELLS, HERC5,
HJURP, HMGB2, HMMR, HROB, HVCN1, HYLS1, IL21R, IL4I1, INTS7, IRF4, JPT1, KCNQ5-IT1, KIF11, KIF14, KIF15, KIF18A, KIF18B, KIF20B, KIF23, KIF24, KIF2A, KIF2C, KIF4A, KIFC1, KNL1,
KNTC1, KPNA2, KPNB1, LINC00158, LINC01056, LINC01572, LINC01685, LMNB1, LMNB1-DT, LPXN, LRR1, MAD2L1, MASTL, MCM10, MCM2, MCM3, MCM4, MCM5, MCM6, MCM8, MELK, MIS18A, MKI67, MMS22L, MND1,
MTFR2, MYBL2, NCAPD2, NCAPG, NCAPG2, NCAPH, NDC1, NDC80, NEIL3, NEK2, NSD2, NUDT1, NUF2, NUP62, NUSAP1, NXT2, OIP5, ORC1, ORC6, P2RY10, PAICS, PBK, PCLAF, PCNA, PIF1,
PKMYT1, PLK1, PLK4, POC1A, POC5, POLA2, POLD1, POLE2, POLQ, POLR2D, POU2AF1, PPIH, PRC1, PRIM1, PRR11, PSMC3IP, PSPC1, PTTG1, RACGAP1, RAD51, RAD51AP1, RAD54L, RAN, RANBP1, RFC3,
RFC4, RFWD3, RMI2, RNASEH2A, RPA3, RRM2, RUMY1, RUMY2, RUMY4, SAAL1, SASS6, SEMA7A, SFR1, SGO1, SGO2, SHCBP1, SKA1, SKA3, SLAMF7, SLBP, SMC2, SMC4, SNRPD1, SPAG5, SPC24,
SPC25, SPDL1, STAP1, STIL, SUV39H2, SUZ12, TACC3, TCF3, TCL1A, TDP1, TEDC2, TFAM, TFDP1, TIPIN, TLR7, TMEM277P, TMPO, TMPO-AS1, TNFRSF13B, TNFRSF8, TOP2A, TOPBP1, TPX2, TRAIP, TRIP13,
TROAP, TTK, TYMS, UBE2C, UBE2S, UBE2T, UBL7-DT, UBR7, USP1, UTP18, VASH2, WDHD1, WDR54, WDR76, XRCC2, YEATS4, ZBTB32, ZGRF1, ZNF318, ZNF367, ZNF695, ZNF724, ZNF730, ZWILCH, ZWINT
